# PMC3898003-1471-2164-15-24-S3.pdf-15-GRK5 GRK5

Organism: Homo sapiens
Source: Enrichr library Rummagene kinases
Set type: gene sets mined from supplementary tables of open-access papers
Resource: https://rummagene.com/

Genes (12):
- GUCA1A (guanylate cyclase activator 1A)
- GUCA1ANB-GUCA1A (GUCA1ANB-GUCA1A readthrough)
- HECTD1 (HECT domain E3 ubiquitin protein ligase 1)
- HELZ (helicase with zinc finger)
- HERPUD1 (homocysteine inducible ER protein with ubiquitin like domain 1)
- HES1 (hes family bHLH transcription factor 1)
- HM13 (histocompatibility minor 13)
- HMGXB3 (HMG-box containing 3)
- HMOX1 (heme oxygenase 1)
- HNRNPLL (heterogeneous nuclear ribonucleoprotein L like)
- LARGE2 (LARGE xylosyl- and glucuronyltransferase 2)
- SLC71A2 (solute carrier family 71 member 2)

Study: PMC3898003
